regulation of gap junction assembly
Mus musculus, Gene Ontology annotations

Any process that modulates the frequency, rate or extent of gap junction assembly.

Identifier: GO:1903596
Parent terms: is a regulation of cell junction assembly
Regulates: regulates gap junction assembly
Child terms with annotated genes: negative regulation of gap junction assembly (2); positive regulation of gap junction assembly (7)
Aspect: biological process
Evidence codes: IMP mutant phenotype

Genes annotated directly (1):
- Aplnr (apelin receptor): acts upstream of or within, IMP PMID:23603510

Further genes annotated to more specific terms (9):
Irx3, Cav1, Cntnap2, Hopx, Il1b, Ace, Tbx5, Ace2, Agt
